Organism: Mus musculus
Source: MSigDB 2026.2.Mm, Mammalian Phenotype Ontology

Members (212):
Slk, Alg8, Ldb1, Ccdc8, Cul7, Krit1, Akt1, Prl4a1, Rprd2, Vps4b, Slc43a2, Baiap2, Slc34a2, Elp1, Crb2, Slc38a4, Bltp2, Slc13a4, Erf, Alg3, Ascl2, Plk2, Hira, Mapk1, Setd2,
Il15, Ash1l, Ncoa1, Hnrnpu, Urm1, Smad5, Ipo9, Gjb5, Abca1, Etv2, Ankmy2, Cfap53, Adm, Ppox, Pten, Dbn1, Traf7, T, Grb2, Prl8a2, Cox7c, Prdm1, Got2, Usb1, Ptk2,
Psph, Smad2, Abi1, Gmeb2, Adgrg6, Cbs, Tbp, Plpp3, Igf2, Mir127, Rtel1, Mapk14, Fgg, Hgs, Pparg, Dph3, Tada3, Foxf1, Glmn, Ipmk, Dad1, Mecp2, Pcgf6, Wnt7b, Paxip1,
Slc52a3, Wnt6, Greb1, Pnpla6, Cdx2, Traf2, Med1, Apela, Mtap, Syna, Ccn1, Rad9a, Ubr5, Gjb2, Akap17b, Slc30a9, Kdm3b, Cdh1, Met, Ints10, Kat7, Slc25a20, F2r, Arpc1a, Tgds,
Rtl1, Prlr, Itga4, Fgfr2, Dlx3, Tbx4, Krt8, Pkd1, Kctd5, Vcam1, Syde1, Npm1, Ncoa6, Esx1, Nek9, Ern1, Rps6ka6, Tjp1, Vps26a, Mpi, Pold3, Hmx3, Heph, Ss18, Nipbl,
Src, Stox1, Pgm1, Dlgap5, Ppard, Gtf2ird1, Mecr, Ctbp2, Ube2l3, Tcf23, Gcn1, Dnmt3l, Pdgfra, Trip12, Lefty2, Mib1, Atp11a, Spint1, Exoc3l4, Tenm4, Kifbp, Slc2a3, Socs3, Chmp5, Stk11,
Il11ra1, Ddx11, Fn1, Stip1, Nckap1, Itgb8, Stt3b, Raf1, Utf1, Fryl, Wnt2, Furin, Enpp2, Chm, Supt20, Hand1, Usp9x, Epb41l5, Ccdc160, Esrrb, Ehbp1, Arnt, Smad1, Csde1, Dap3,
Vhl, Rpgrip1l, Fkbp4, Pgr, Gt(ROSA)26Sor, Thbd, Dnajb6, Zfp36l1, Pdpk1, Pigq, Gtf2i, Hdac8, Ssr3, Chordc1, Cops5, Kdr, Hus1, Lipt2, Cep20, Zfp568, Csf2, Ccnf, Colgalt1, Rb1, Plac1,
Chp1, Sumo2, Wdr83, Nr6a1, Cert1, Spty2d1, Itgb1, Pth1r, Tgfb1, Ptgs2, Tpt1, Tmed2

Gene list: MP_ABNORMAL_PLACENTA_PHYSIOLOGY
any functional anomaly of the organ of metabolic interchange between fetus and mother, which is partly of embryonic origin and partly of maternal origin
Exact source: MP:0010038
